Organism: Macaca mulatta
Source: Gene Ontology annotations
Aspect: molecular function
Evidence codes: IEA electronic annotation

Genes annotated directly (1):
- AURKB (aurora kinase B): enables, IEA

GO term: histone H1-4S27 kinase activity
Catalysis of the reaction: histone H1-4-serine (position 187) + ATP = histone H1-4-phosphoserine (position 187) + ADP.
Identifier: GO:0140197
Parent terms: is a protein serine/threonine kinase activity; is a histone H1 kinase activity
